# CNS foam cells

Organism: Homo sapiens
Source: Human Phenotype Ontology gene annotations

The presence of foam cells, a type of macrophage that localizes to fatty deposits on blood vessel walls, in the central nervous system.

Genes with this phenotype in their diseases (3):
- ASAH1 (N-acylsphingosine amidohydrolase 1): Farber disease (ORPHA:333, frequent)
- NPC1 (NPC intracellular cholesterol transporter 1): Niemann-Pick disease, type C1 (OMIM:257220)
- NPC2 (NPC intracellular cholesterol transporter 2): Niemann-Pick disease, type C2 (OMIM:607625)

Identifier: HP:0003640
Parent terms: is a Foam cells
